Gene set: Human papillomavirus 171 E7
Species: Homo sapiens
Database: Enrichr library Virus-Host PPI P-HIPSTer 2020
Set type: human proteins that interact, or are predicted to interact, with a virus or viral protein
Resource: http://phipster.org/

Genes (24):
RB1, RBL1, PEX3, GRB2, BRCA1, EZR, SMAD3, ARHGEF4, SUMO1, ITGA4, ESR1, FN1, UBC, SRC, SQSTM1, RAD23B, SUMO2, RBL2, EGFR, MSN, VARS1, LILRB1, UBD, ELAVL1
